Organism: Rattus norvegicus
Source: Reactome, Enrichment Map gene sets
Note: members projected from human orthologs

Genes (33):
- Acd (ACD, shelterin complex subunit and telomerase recruitment factor)
- ENSRNOG00000062927
- ENSRNOG00000066901
- H2ab2 (H2A.B variant histone 2)
- H2ac10 (H2A clustered histone 10)
- H2ac18 (H2A clustered histone 18)
- H2ac4 (H2A clustered histone 4)
- H2aj (H2A.J histone)
- H2ax (H2A.X variant histone)
- H2az2 (H2A.Z variant histone 2)
- H2bc1 (H2B clustered histone 1)
- H2bc12 (H2B clustered histone 12)
- H2bc27 (H2B clustered histone 27)
- H4c1 (H4 clustered histone 1)
- Hist1h2bc
- Hist1h2bo (histone cluster 1 H2B family member O)
- Hist1h2bq (histone cluster 1 H2B family member Q)
- Mbd4 (methyl-CpG binding domain 4 DNA glycosylase)
- Mpg (N-methylpurine-DNA glycosylase)
- Mutyh (mutY DNA glycosylase)
- Neil1 (nei-like DNA glycosylase 1)
- Neil2 (nei-like DNA glycosylase 2)
- Neil3 (nei-like DNA glycosylase 3)
- Nthl1 (nth-like DNA glycosylase 1)
- Ogg1 (8-oxoguanine DNA glycosylase)
- Pot1 (protection of telomeres 1)
- Smug1 (single-strand-selective monofunctional uracil-DNA glycosylase 1)
- Tdg (thymine-DNA glycosylase)
- Terf1 (telomeric repeat binding factor 1)
- Terf2 (telomeric repeat binding factor 2)
- Terf2ip (TERF2 interacting protein)
- Tinf2 (TERF1 interacting nuclear factor 2)
- Ung (uracil-DNA glycosylase)

Pathway: Base-Excision Repair, AP Site Formation
Identifier: R-RNO-73929.1
